# meynert's basal nucleus

Organism: Homo sapiens
Source: Harmonizome dataset TISSUES Text-mining Tissue Protein Expression Evidence Scores
Set type: tissue
Association: protein-tissue associations from automated text-mining of biomedical literature
Measurement: association by text-mining

A group of neurons in the basal forebrain that has wide projections to the neocortex and is rich in acetylcholine and choline acetyltransferase. It undergoes degeneration in paralysis agitans and Alzheimer's disease. (BRENDA Tissue and Enzyme Source Ontology, BTO_0001480)

Genes (81):
CHAT, ACHE, NGF, NGFR, GAL, CALB1, MAPT, TANC1, APOE, PVALB, BCHE, ITPR2, GLG1, AVPR1A, SDF4, NPS, GRIA1, PORCN, TAC1, ARVCF, SLC18A3, SST, NPFFR2, NPY, GAD2,
TH, CA4, GABBR1, SYPL1, GRIA4, OXT, NEU1, CYP46A1, NPFFR1, CALB2, NHLRC1, SIVA1, NDEL1, DLST, PMEL, GYPE, LSAMP, ABCD1, NTS, APP, CHRNA4, PALLD, MAOA, CHRM1, CELSR3,
SPTA1, PENK, SNCB, GRIA3, PCDH11Y, KCNK9, FKTN, DRD2, PCDH11X, YWHAQ, SNCG, TBR1, OXTR, SLC1A2, XPNPEP1, FOS, PSAP, REST, EDN2, SCG5, PHGDH, PTBP1, B4GALNT2, LMNB1, STAB2,
GAN, DECR1, CHRM2, SULT1A4, CRAT, FXYD1
